Organism: Homo sapiens
Source: DSigDB
Evidence: kinase inhibitor profiling, GSK panel

Targets (6):
- KDR (kinase insert domain receptor): 3.88% of control activity at 1uM
- PRKX (protein kinase cAMP-dependent X-linked catalytic subunit): 12.93% of control activity at 1uM
- AKT3 (AKT serine/threonine kinase 3): 8.35% of control activity at 1uM
- AKT2 (AKT serine/threonine kinase 2): 8.01% of control activity at 1uM
- AKT1 (AKT serine/threonine kinase 1): 9.59% of control activity at 1uM
- PRKCH (protein kinase C eta): 2.12% of control activity at 0.1uM; 2.88% of control activity at 1uM

Compound: GSK943949A
